Organism: Sus scrofa
Source: Gene Ontology annotations
Aspect: biological process
Evidence codes: IEA electronic annotation

Genes annotated directly (1):
- ABCD3 (ATP binding cassette subfamily D member 3): involved in, IEA

GO term: phytanic acid metabolic process
The chemical reactions and pathways involving phytanic acid.
Identifier: GO:1903512
Synonyms: phytanic acid metabolism
Parent terms: is a long-chain fatty acid metabolic process; is a methyl-branched fatty acid metabolic process
